Gene group: Golgins
Species: Homo sapiens
Database: HGNC gene groups
Description: References: PMID:21436057.
Identifier: HGNC group 1084
Child terms with annotated genes: Golgin related (41)

Members (11):
- CUX1 (cut like homeobox 1)
- GOLGA4 (golgin A4)
- TRIP11 (thyroid hormone receptor interactor 11)
- GCC2 (GRIP and coiled-coil domain containing 2)
- GOLGB1 (golgin B1)
- GOLGA2 (golgin A2)
- GOLGA3 (golgin A3)
- TMF1 (TATA element modulatory factor 1)
- GOLGA5 (golgin A5)
- GOLGA1 (golgin A1)
- GCC1 (GRIP and coiled-coil domain containing 1)

Further genes annotated to more specific terms (41):
GOLGA6L14P, GOLGA8G, GOLGA6L16P, GOLGA6L4, GOLGA8UP, GOLGA6L12P, GOLGA6L3P, GOLGA8DP, GOLGA8S, GOLGA8J, GOLGA8B, GOLGA6L5P, GOLGA8IP, GOLGA8CP, GOLGA8T, GOLGA8O, GOLGA8EP, GOLGA6L2, GOLGA6L6, GOLGA6L11P, GOLGA8F, GOLGA6L19, GOLGA6L7, GOLGA8M, GOLGA8N,
GOLGA8R, GOLGA6C, GOLGA6B, GOLGA6A, GOLGA8H, GOLGA6L10, GOLGA8K, GOLGA8A, GOLGA6L13P, GOLGA8Q, GOLGA6L1, GOLGA6D, GOLGA6L9, GOLGA6L22, GOLGA6L17P, GOLGA8VP
